Organism: Drosophila melanogaster
Source: Alliance of Genome Resources disease annotations
Further genes annotated only to more specific terms: 921
Evidence codes: IEA electronic annotation

Associated genes (19):
- Alp10 (Alkaline phosphatase 10): implicated via orthology, IEA based on PHO8 (Sce)
- Alp9 (Alkaline phosphatase 9): implicated via orthology, IEA based on PHO8 (Sce)
- Alp11 (Alkaline phosphatase 11): implicated via orthology, IEA based on PHO8 (Sce)
- htl (heartless): implicated via orthology, IEA based on egl-15 (Cel)
- Ccn (Ccn): marker via orthology, IEA based on Ccn2 (Rno)
- btl (breathless): implicated via orthology, IEA based on egl-15 (Cel)
- Alp7 (Alkaline phosphatase 7): implicated via orthology, IEA based on PHO8 (Sce)
- Alp2 (Alkaline phosphatase 2): implicated via orthology, IEA based on PHO8 (Sce)
- Alp1 (Alkaline phosphatase 1): implicated via orthology, IEA based on PHO8 (Sce)
- Alp12 (Alkaline phosphatase 12): implicated via orthology, IEA based on PHO8 (Sce)
- Alp6 (Alkaline phosphatase 6): implicated via orthology, IEA based on PHO8 (Sce)
- Jheh2 (Juvenile hormone epoxide hydrolase 2): implicated via orthology, IEA based on EPHX1 (Hsa)
- CG14877 (uncharacterized protein): implicated via orthology, IEA based on Npr3 (Mmu)
- Alp4 (Alkaline phosphatase 4): implicated via orthology, IEA based on PHO8 (Sce)
- Jheh1 (Juvenile hormone epoxide hydrolase 1): implicated via orthology, IEA based on EPHX1 (Hsa)
- Jheh3 (Juvenile hormone epoxide hydrolase 3): implicated via orthology, IEA based on EPHX1 (Hsa)
- Alp8 (Alkaline phosphatase 8): implicated via orthology, IEA based on PHO8 (Sce)
- phu (phurba tashi): implicated via orthology, IEA based on PHO8 (Sce)
- Alp5 (Alkaline phosphatase 5): implicated via orthology, IEA based on PHO8 (Sce)

Disease: bone disease
A connective tissue disease that affects the structure or development of bone or causes an impairment of normal bone function.
Identifier: DOID:0080001
Synonyms: bone diseases; DISORDER OF BONE; skeletal disease; skeletal disorder
Parent terms: is a musculoskeletal system disease; is a connective tissue disease
Child terms with annotated genes: bone benign neoplasm (15); spinal disease (288); neurodevelopmental disorder with hypotonia, language delay, and skeletal defects with or without seizures (1); bone remodeling disease (133); bone development disease (419); ischemic bone disease (37); bone structure disease (52); bone resorption disease (55); geroderma osteodysplasticum (1); primary hypertrophic osteoarthropathy (9); cystic echinococcosis (3); bone inflammation disease (357); arthropathy (353); Metabolic Bone Diseases (95); Joint Dislocations (4); Bone Neoplasms (212); Infectious Bone Diseases (23); Endocrine Bone Diseases (48); Bone Cysts (5); visceral leishmaniasis (3); orbital disease (30)
